# developmental and epileptic encephalopathy 59

Organism: Drosophila melanogaster
Source: Alliance of Genome Resources disease annotations
Evidence codes: IEA electronic annotation

A developmental and epileptic encephalopathy characterized by severe global developmental delay and onset of seizures in the first months of life that has material basis in heterozygous mutation in the GABBR2 gene on chromosome 9q22.

Associated genes (1):
- GABA-B-R2 (metabotropic GABA-B receptor subtype 2): implicated via orthology, IEA based on GABBR2 (Hsa)

Identifier: DOID:0080291
Synonyms: DEE59; early infantile epileptic encephalopathy 59; EIEE59
Parent terms: is a early infantile epileptic encephalopathy; is a autosomal dominant disease; is a developmental and epileptic encephalopathy
